Set: PTCD1
Species: Homo sapiens
Database: Harmonizome dataset Pathway Commons Protein-Protein Interactions
Description: pentatricopeptide repeat domain 1.  (NCBI Entrez Gene Database, 26024)
Link: http://www.ncbi.nlm.nih.gov/gene/26024
Set type: interacting protein
Association: protein-protein associations from low-throughput or high-throughput protein-protein interaction data
Measurement: association by data aggregation

Genes (403):
AARS2 AASS ABCB7 ACAD9 ACADVL ACLY ACOT9 AFG3L2 AGK AIFM1 AIMP1 AIMP2 ALDH18A1 ALDH1B1 ALDH1L2 ALDH2 ALKBH5 ALYREF AP2M1 ATAD3A ATAD3B ATP5F1A ATP5F1B ATP5F1C ATP5MG
ATP5PB ATP5PD AUH BYSL C19orf53 C1QBP CAPRIN1 CHCHD1 CIRBP CLPX CMYA5 COQ8A COX4I1 CPSF1 CPSF6 CPSF7 CPT2 CSDE1 DAP3 DARS1 DAZAP1 DBR1 DBT DDX1 DDX21
DDX28 DDX3X DDX3Y DDX5 DDX6 DECR2 DHX15 DHX30 DHX9 DKC1 DLD DNAJA3 DTYMK DUS3L ECH1 ECI1 EEF1E1 EHHADH EIF4H EPRS1 ERAL1 ERH ERLIN2 ETFA EWSR1
EXOSC5 FAM120A FARS2 FASTKD1 FASTKD2 FBL FLAD1 FUBP1 FUBP3 FUS G3BP1 G3BP2 GADD45GIP1 GEMIN5 GLDC GLUD1 GRPEL1 GRSF1 GTF2I GTPBP10 HADHA HARS2 HDHD5 HDLBP HK1
HNRNPA0 HNRNPA1 HNRNPA2B1 HNRNPA3 HNRNPAB HNRNPD HNRNPDL HNRNPF HNRNPH1 HNRNPH2 HNRNPK HNRNPL HNRNPLL HNRNPM HNRNPR HNRNPU HNRNPUL1 HNRNPUL2 HSD17B10 HSPA1B HSPA8 HSPA9 HSPD1 IARS1 IGF2BP1
IGF2BP2 IGF2BP3 ILF2 ILF3 IMMT ISCA1 KARS1 KHSRP LARP1 LARP7 LDHA LETM1 LIN28A LIN28B LONP1 LRPPRC LSM1 LSM14A LSM2 LSM3 LSM6 LSM7 MALSU1 MARS1 MATR3
MCAT MCCC2 MCU ME2 METTL17 MMAB MMUT MOV10 MRM1 MRM3 MRPL1 MRPL10 MRPL11 MRPL12 MRPL13 MRPL14 MRPL15 MRPL16 MRPL17 MRPL18 MRPL19 MRPL2 MRPL20 MRPL21 MRPL22
MRPL24 MRPL27 MRPL28 MRPL3 MRPL32 MRPL37 MRPL39 MRPL4 MRPL40 MRPL41 MRPL43 MRPL44 MRPL46 MRPL47 MRPL48 MRPL49 MRPL50 MRPL51 MRPL54 MRPL55 MRPL58 MRPL9 MRPS10 MRPS11 MRPS14
MRPS15 MRPS16 MRPS17 MRPS18A MRPS18B MRPS2 MRPS21 MRPS22 MRPS23 MRPS24 MRPS25 MRPS26 MRPS27 MRPS28 MRPS30 MRPS31 MRPS34 MRPS35 MRPS5 MRPS6 MRPS7 MRPS9 MRRF MTG1 MTIF2
MTPAP MTRES1 MTREX NAA38 NDUFA13 NDUFA9 NDUFAF3 NDUFS1 NDUFS2 NDUFS3 NDUFS8 NDUFV1 NGRN NIPSNAP1 NME4 NNT NOA1 NONO NOP2 NOP56 NOP58 NSUN4 NUCLEOLIN NUDT21 NXF1
OAT OXA1L PABPC1 PABPN1 PARP1 PARS2 PCBP1 PCBP2 PCCB PDK3 PECR PEG10 PGAM5 PHB1 PHB2 PMPCA PMPCB PNN PNPT1 POLDIP2 POLR2E POLR3A POLRMT POP1 PRDX4
PRDX5 PRKDC PRORP PSPC1 PTBP1 PTCD3 PUF60 PUS1 PUSL1 PYCR2 QARS RALY RARS1 RARS2 RBFA RBM14 RBM19 RBM22 RBM27 RBM3 RBM39 RBM42 RBMX RCC1L RECQL
RFC1 RNASEH1 RNF2 RNMT RPL17 RPL23 RPL23A RPL24 RPL26 RPL31 RPL35 RPL36A RPL38 RPS10 RPS11 RPS13 RPS23 RPS24 RPS26 RPS3A RPS4X RPS4Y2 RPS6 RPS7 RPUSD3
RPUSD4 RRP12 RSL1D1 RTCB RTRAF SARS2 SDHA SFPQ SFXN1 SHMT2 SLC25A1 SLC25A10 SLC25A11 SLC25A12 SLC25A13 SLC25A18 SLC25A3 SLC25A4 SLC25A5 SLC25A6 SLIRP SND1 SNRNP200 SNRPD1 SPATS2L
SREK1 SRP14 SRP9 SSB SSBP1 STOML2 STRAP SUB1 SUCLA2 SUPV3L1 SYNCRIP SYNE1 TAF15 TARDBP TARS2 TEFM TFAM TFB1M THNSL1 THRAP3 TIMM21 TMLHE TOP1 TRA2B TRIM25
TRMT10C TRMT6 TRMT61A TRMT61B TRUB2 TSLIG3A TUFM TWNK TXN U2AF2 UBC UQCRC1 UQCRC2 UQCRFS1 USP10 VARS2 VDAC1 VDAC3 XRCC1 XRCC5 XRCC6 XRN2 YARS2 YBX1 YBX3
YME1L1 ZFR ZNF326
